Organism: Homo sapiens
Source: DSigDB
Evidence: approved drug, ChEMBL activity

Targets (1):
- HPGD (15-hydroxyprostaglandin dehydrogenase): Potency 15848.9 nM

Compound: TOLMETIN SODIUM
